microRNA set: 1110065P20Rik
Species: Mus musculus
Database: miEAA, miRTarBase mature

microRNAs (1):
mmu-miR-136-5p
